# ZBTB39

Organism: Homo sapiens
Source: miEAA, miRTarBase mature

microRNAs (49):
hsa-let-7d-5p, hsa-miR-103a-2-5p, hsa-miR-106b-5p, hsa-miR-1224-3p, hsa-miR-1226-3p, hsa-miR-1228-3p, hsa-miR-30a-5p, hsa-miR-30b-5p, hsa-miR-30c-5p, hsa-miR-30d-5p, hsa-miR-30e-5p, hsa-miR-31-5p, hsa-miR-3158-3p, hsa-miR-3183, hsa-miR-338-3p, hsa-miR-342-3p, hsa-miR-3613-3p, hsa-miR-367-5p, hsa-miR-3689a-5p, hsa-miR-3689b-5p, hsa-miR-3689d, hsa-miR-3689e, hsa-miR-3689f, hsa-miR-3977, hsa-miR-4286,
hsa-miR-4310, hsa-miR-4446-3p, hsa-miR-4675, hsa-miR-4687-3p, hsa-miR-4723-3p, hsa-miR-4741, hsa-miR-4773, hsa-miR-4802-5p, hsa-miR-5088-5p, hsa-miR-513c-5p, hsa-miR-514b-5p, hsa-miR-548b-3p, hsa-miR-548c-3p, hsa-miR-607, hsa-miR-634, hsa-miR-6514-5p, hsa-miR-6729-3p, hsa-miR-6769b-3p, hsa-miR-6800-3p, hsa-miR-6851-5p, hsa-miR-7110-3p, hsa-miR-7157-5p, hsa-miR-8066, hsa-miR-98-5p
